Strychnos sp.: curated Gene Ontology annotations
Source: UniProt-GOA
Evidence codes: IDA direct assay

alkaloid biosynthetic process (biological process, GO:0009821)
- NS1 (Norfluorocurarine synthase 1): involved in, IDA PMID:35794473
- WS (18-hydroxynorfluorocurarine reductase): involved in, IDA PMID:35794473
- AT (Diaboline synthase): involved in, IDA PMID:35794473
- NS2 (Norfluorocurarine synthase 2): involved in, IDA PMID:35794473
- GO (Geissoschizine oxidase): involved in, IDA PMID:35794473
- NO (Norfluorocurarine oxidase): involved in, IDA PMID:35794473

cytoplasm (cellular component, GO:0005737)
- AT: located in, IDA PMID:35794473

acetyltransferase activity (molecular function, GO:0016407)
- AT: enables, IDA PMID:35794473

alcohol dehydrogenase (NAD+) activity (molecular function, GO:0004022)
- WS: enables, IDA PMID:35794473

hydrolase activity (molecular function, GO:0016787)
- NS1: enables, IDA PMID:35794473
- NS2: enables, IDA PMID:35794473

monooxygenase activity (molecular function, GO:0004497)
- GO: enables, IDA PMID:35794473
- NO: enables, IDA PMID:35794473
